# midline nuclear complex

Organism: Homo sapiens
Source: Harmonizome dataset Allen Brain Atlas Prenatal Human Brain Tissue Gene Expression Profiles
Set type: tissue
Association: gene-tissue associations by differential expression of gene across tissues
Measurement: gene expression by microarray

High expression (1638):
IAH1, MEF2A, ZC2HC1B, CDKN1C, C8G, PLXNC1, GCNT3, TMEM215, BTBD6, SOX13, CD247, GPR52, NAPSA, CLEC1B, RFTN1, MYB, MAGI1, PPP1R13B, GLT1D1, KLHL42, COMMD1, SPRING1, TMEM253, LOC730098, MEIOB,
VPS25, DTD1, NPPC, HSFY1, NOX4, DUSP22, TEX38, ELAPOR2, SRP14, CCDC24, UNC80, ITSN2, NFU1, PNLIPRP2, PARD3, TP53I3, NAT8B, TXLNA, LOC145837, TMOD4, ARHGAP22, TLL2, AGBL5, TMEM53, CYP4F35P,
REV3L, KCTD15, OR9Q1, SYNPO2, FETUB, MBTPS2, POLN, KIF13A, TXN, NR2F1-AS1, ALK, ALDH1L2, SLITRK6, PDZRN4, PARP8, GFPT2, ILDR2, UBE2E2, EFCC1, IKZF5, KRTAP19-1, MARCHF1, SLC25A14, SLFN14, LRP2,
CCDC192, BTBD10, C19orf47, NUDT2, PROX1, CSNK2A3, INPP4B, CRYGC, PDE12, WNT2, GC, MED12L, KRT18P65, PLA1A, TPST1, PPIL1, SMARCAL1, NSD2, GALNT18, FBXL15, KRT18, OR10G3, RNF144B, SIRT6, KCNE2,
ZDHHC16, NTNG1, CABS1, RIMS2, ZIC4, AP2B1, ADAMTS20, EHBP1L1, RCAN3, AFF2, FSTL4, MTLN, GYPE, NDUFAF1, ACRV1, SLC13A5, MTMR2, BCAT1, TGOLN2, PIGB, OPTN, CHI3L2, INTS2, POLR2I, TPTE2P6,
NKD1, GABRB1, CLDN25, CLYBL, M1AP, ADAP1, PRLR, INSL5, MPP2, DPYS, MPI, DKK4, ADAMTS16, GALR1, TPCN2, TGM2, SAA4, FCAR, MOGAT1, ABCC3, MRPL27, NR2F1, OPN1MW, FADS3, ACYP1,
COA3, FAM241B, ATG16L2, NKG7, STIMATE, MESP1, CHST9, KCTD21, CD1A, SOCS5, SNHG11, PRPS1L1, THOC5, C1orf53, SYCE3, C5orf47, PYCR1, LUZP2, ARL8A, TNKS, LRRC28, POU2F1, MAPK4, CFAP92, SAMD15,
PIGP, KLHL12, FLJ45513, TMCC3, LOC100129291, CTCFL, DOK4, FIS1, SLC35F1, SLC39A2, TMEM117, CPEB4, TRAPPC5, HTR1D, PSMG1, MMD, PCGF3, KIF13B, MTMR9, PSME3IP1, TMEM160, POU2AF1, KITLG, RET, NDUFA12,
PAQR3, SNAP29, TVP23A, GCKR, ISM1, SLC1A4, DGCR6, NRIP3, RS1, CTSG, UCP1, RPS6KA6, B3GALT4, RAB3C, EIF4G2, OR2T8, LPCAT4, NAA80, CREG1, LOC375196, BMAL2, NTS, LOC728327, PRORSD1P, CFAP36,
LARP1, HTR3B, RIT2, KLLN, GAPDH, CLOCK, PSMD10, CFAP61, ZNF875, ZBTB8B, DOLK, HOMER2, PDSS2, SLC2A3P1, CCL5, SCMH1, ERICH4, ZNF655, GP1BA, LOC643997, PPIAP31, FKBP1B, DPEP2, ZP1, TOM1L1,
INSYN2B, SDE2, ELAC1, IZUMO1, EXTL3, CLPP, METTL22, KLKB1, TBCB, MRGPRX4, FNDC4, GBA2, NAP1L6P, DCUN1D4, PMEL, RAB22A, ARHGAP35, ZBED1, LRRC3, CNTN6, NAGLU, KCTD4, MIPOL1, ASTL, NXPH1,
CCL27, OLIG3, KLHL36, ERICH6, GET1, CLDN16, GNG8, SCN7A, DGCR6L, ARL2, MPO, DNAH14, FBP2, RABAC1, PRKAR2A, TRPM8, FGF9, GAP43, ENGASE, NEGR1, SEPTIN14, TAPT1, LIPH, LINC00926, KLHDC8A,
FGF16, WIF1, CFAP74, XPA, LOC391722, STK35, FGF5, KLF12, SELENOW, JOSD1, PPIA, NR1I2, EPHA5-AS1, RGS19, TMSB4Y, ASB13, LY6H, RUBCNL, CENPT, SCAI, VIT, LRSAM1, TRAPPC1, ATP6V1B2, CIART,
IL11, CDC42, SLC35B1, SPOCK1, KLRB1, DRICH1, NCR3, WNT3, ANKIB1, SLC4A11, CHN1, LOC79160, CFAP299, USP30, NME5, ELMO2, SNN, DPCD, SPTLC2, CACHD1, DIS3L, NTM, FAR2, GSTP1, PSMD5,
CDS2, GGTA1P, TIMP4, CHST1, HSD17B1, SLC5A8, TMEFF2, TRPM6, RHOBTB1, GPX1P1, ADGRG5, ALG1L1P, DHRS2, FAM216A, LRRC37A4P, MIF, RRAGB, SLFN5, OAZ3, ERC2, SRGAP3, YWHAE, SLC26A6, MYH6, AGXT2,
GSPT1, SCN8A, WDR25, TMEM26, SLC12A6, UPRT, AP3M2, LRFN5, EID2B, MYO16, PANK3, SMARCA1, DYNLT2B, CA11, SIRPA, SDHAF4, SPACA9, MORN4, LOC388692, CYSTM1, UBD, ETNK2, CCND3, DBNDD2, CREB3L3,
MAP6, DUSP13B, PITPNM1, PRMT2, EPHX1, GALNT17, NEDD8, NAGS, GRK2, SETDB2, RIMS3, TTPAL, ANGPTL6, CLCNKB, NUPR2, TUBB8, C2orf92, C17orf67, CA10, EIF4G3, ABHD2, TSC1, ST8SIA4, BORCS5, SETD9,
SLC12A5, TCAF2, ARID5B, EPB41L4B, BEX4, LYPD6, SYNE1, MRAS, SLC35G2, C1QTNF9B, MAML2, KRTAP19-6, CRYBA2, FBXL13, CAMKMT, GBX2, ENAH, SOX2-OT, ADM, GABRG1, NAA38, EXOC6B, RSPO4, SPRYD4, DYNC1H1,
NMS, SPATA6L, CACNA2D3, PMS2P2, SRD5A1, FN3K, SH3GLB2, SPATA20, AARSD1, CHRNA9, FAM161A, LINC00473, PXDC1, TPPP, OLA1, SLC2A11, LOC100287049, DRD5, CPAMD8, WFDC1, ZNF391, DNAJC8, MAP3K8, GDAP1, ENDOV,
PPFIA3, RPSAP9, MRPS31, BLCAP, ITGB3, C5orf24, IL5, L3MBTL3, DENND1B, ACSL5, PTGIR, PRR19, MYL12B, SARDH, PAMR1, ANO5, BRMS1L, TCF7L2, IL12RB2, ZDHHC12, CCNB3, CALM3, FNDC3B, SPATA6, RPSAP52,
SMG9, SLC9A2, FAM229B, SPRN, KLHL20, SAMD12, SLC4A3, TNNI3, NEIL2, ELFN1, TMEM42, TMX4, DLG5, NSD3, TAF12, IFI27, COPS8, WARS1, MAEA, ACTRT3, DNAAF19, PRKCQ, WDR41, GXYLT2, GSPT2,
CATSPER2P1, NR1D2, UTS2, LOC154761, RGS2, MMP10, RAB24, SLC7A8, CD27, ZFAND3, KCTD13, RAB6B, CACNG2, OC90, ZNF735, SLC8A3, LOC729722, MALL, DUSP7, FLVCR1, C12orf42, RIMS1, TIMM17B, PLPP2, DGUOK,
C22orf42, PRKRA, KLF5, SELENOI, DACH2, CDR2, ZPLD1, SNRNP27, TSPAN15, CHSY1, YIPF7, SLC22A14, JADE2, PCDHA3, GPR50-AS1, LOC642441, TRIM3, ABLIM1, KIF9, SPATA4, NSG2, SEMA6A, MYLK2, WASL, ZSCAN4,
LIM2, FLJ38668, STYK1, NAALADL1, OTUB2, PXDNL, SLC2A9, CDH8, KIAA0825, NRXN1, SMPDL3B, ZFAND4, GNL2, KCNK17, CASP10, ARV1, ETS2, SPATA13, ANTKMT, EGFLAM, TUSC1, PTPRB, TSPAN33, CYFIP2, B3GNT3,
FIG4, SERPINF1, FBXO44, PRR16, RBX1, CPNE4, PLCB1, STARD3NL, CLEC2B, POMK, C3orf62, ARHGAP12, ZFP90, FAM184A, LGI1, ENOX2, CYB561, MRPS15, KCNMB2, CD55, RSRC1, RRAGA, SMPD3, ACAD9, GRAMD2A,
CHCHD6, PHB1, SGCZ, PURG, ACOT7, DNAH7, DLGAP2, ZYG11A, WDR54, C11orf87, STARD10, TMPRSS15, GDPD2, POMGNT1, COTL1, NLN, PRKACG, PHPT1, RGS13, FAM156A, UBE2M, TIPARP, AKR1C4, GNG4, RAB3A,
ENHO, OXNAD1, FUNDC1, PRH1, YIF1B, LOC100128922, UQCC6, FAM8A1, SPINT2, STEAP1B, GYPB, DEFA4, NPHP1, LOC728392, SPDYA, FAM185A, GPSM1, ICMT-DT, ETV4, TNFAIP2, NEB, CRIP2, IL1R2, TGFBR1, TACR2,
LOC148430, TUBB1, ADCY6, LOC729732, GRHPR, BMP4, WIPI1, NFE2L3, LOC100288929, OVOS1P, METTL5, BCO2, C3orf36, ARMC12, VPS37D, ARHGAP23, SLC23A2, SLC27A5, KLHDC9, PLA2G12A, DYRK4, SLC24A5, VSIG8, CASK, NLK,
UBE2F, ZKSCAN8P1, RD3, PBX4, ARSK, HEBP1, TMEM92, PARVG, LGI4, IL15, ACTR3C, UBL5, PIAS3, ZRANB3, PREP, PMS2P4, SPAG7, KLF16, CALML3, MTHFD2, CSRNP1, TRAF1, FCN1, GLOD4, C11orf24,
LOC100288860, IHH, KRT27, POLDIP2, ERG28, DIP2C, RAB30, ACOT12, PITX2, TULP4, LOC126170, INO80E, UTS2B, NDUFA11, ISYNA1, GALNT9, IQSEC1, SHC1, PCGF1, UQCC2, DAAM2, CTNS, PSMG3, PRTN3, GPR61,
TAB3, LINC00588, TMEM25, SCML4, KCNK10, LAMP3, RABIF, ZNF823, RAB10, PDZD11, CYB5A, TMEM14A, FGF1, ALKBH6, NOL3, FAM47E, STAG3L4, MSANTD1, CFAP206, B3GALNT1, PRMT7, SCN4B, RPSAP15, TEX9, CHAC1,
DCAF12, MRPL20, NME2, SEPTIN12, RARS2, C9orf152, COMMD9, ESPN, PSMC2, GSTA4, EPHA1, ATP5F1E, U2AF1L4, BLOC1S2, RGS18, NOXA1, PIN1P1, CIMIP5, ZFP69, LINC01530, ACOT8, C6orf58, RIIAD1, KDM7A-DT, PLPP1,
POLD2, ZBTB38, C19orf12, ARMC9, TXNDC5, LOC100133315, GLIPR1L2, TMEM40, RTL6, STX16, SLC25A23, CROCCP2, MDGA2, COQ5, PDE4B, SNAP91, ARF5, MSANTD2, NAALAD2, SYCE1L, LPA, ZNF542P, VWA1, RAB11FIP1, RGS16,
LYPD6B, ZDHHC4, NIPA1, TPMT, SUMO3, AKAP4, QTGAL, STAG3, AAGAB, CEP19, DCTN5, S100A6, MC4R, CAMK2A, TMEM232, PPY2P, QPCT, JAG1, TECPR2, UBTD1, CIMAP1C, ZNF474, GRB10, DOCK8-AS1, ITIH6,
INPP5A, TENT5C, TRHDE, ANKRD30BL, MMP2, PLPP6, LPL, RWDD3, PMAIP1, CYP2C18, C12orf75, AASDHPPT, GCK, VSTM5, NPHP4, SH3KBP1, LSM10, SNX17, ASPSCR1, GTPBP4, PLEKHM2, POLE4, GOLGA1, UROS, CYP2C8,
TTLL11, GUCA1A, PSCA, LYPLA2P1, MYOM1, LOC100507530, ZNF75D, CHCHD4, ANO10, LOC253842, PPIAL4G, CARS2, GUK1, HLA-DQB1, URB1-DT, HSBP1L1, IFIT1, TRIM2, ZIC1, SLC46A3, DENND2D, LARP6, PGAM2, MAGED4B, SLC9A8,
CAPN7, PTPN3, OR2T33, PRSS12, L1TD1, SLC17A5, GYG1, ELP1, KRT18P55, TMEM45B, BTBD9, DNASE2B, GPR15, HES2, PPP2CA, FRMPD2, CDKL1, TFRC, PARK7, DGKI, FBXL2, CUX1, SLC7A6, SDC3, YBX2,
AP3S1, DEFA3, ARL15, PTGS1, KIAA0319, FOXA1, MCU, MYBPC2, DDA1, LYSMD4, TNFSF9, RILPL1, COX7A1, HTRA1, MTURN, PNMA8A, CPXM2, LOC150519, MEAF6, BRSK1, RND2, SLC68A1, SLFN11, UGT2B15, RHD,
TSC22D3, C6orf52, AQP10, BCAT2, ECPAS, TIMM23, RHOU, CEP164, FAM182B, LENG1, GBGT1, ADAM9, TGFB2, ABHD1, KCNC2, PLP1, SENP5, COL4A4, FBXO27, MYH7, PTPRS, SNX4, ZNF684, TBC1D9, PTGIS,
GPC5, MRPL45P2, LSMEM1, CSRP3, SERINC5, NCOR1P1, GRM4, CENPS, LOC100128108, CSRNP3, LYRM9, PGBD2, LOC100288911, VCAM1, BAIAP2L1, SERAC1, CDH19, SLC24A3, VPS16, GPAT2, NQO2, ZFAND2A, DMAC2, LGALS2, SLC37A2,
GPATCH2, VDAC3, TLCD5, DOC2A, BCL3, IRF3, FYB2, SLC16A6P1, MAL2, SRR, DYRK3, MACIR, GADD45GIP1, B9D1, DGKA, VAT1, CSTPP1, SOX2, GAGE12J, FBXL21P, LRRTM3, CFAP90, NEUROG2, VARS2, NQO1,
TMSB15A, LHFPL1, ATG101, TJAP1, P2RX5, ECHS1, DNAJC12, PRDX5, C1orf122, LINC00339, ANO3, TMEM170A, RAB5A, CEP170B, SLC26A2, TMEM208, LHX9, NIPAL1, SOD1, TUSC3, TRIM16, C5AR1, BEND7, KRT12, HAS2,
HOOK2, CCDC73, NPAS2, MLLT11, DTX2P1-UPK3BP1-PMS2P11, PTCD1, MTMR8, PEBP4, FAM149B1, KCTD5, DPPA5, CFAP251, CFAP263, CNDP1, KCND2, SFT2D1, IGFBP6, MMAB, UBE2Z, ZNF540, RP9P, PSMC1P4, SIKE1, WNT10B, CLDN2,
TRNP1, LIN7C, IL17RA, CCDC92, SCCPDH, SLC66A3, CDKN2D, ZFYVE9, PSMC1, DHRS7, STX11, SYT5, UBA1, SEC61A2, PABPC1L2B, FEZ2, PLAAT1, NME2P1, CEP104, MRPL23, AGBL1, LOC100288798, LOC100294362, KRAS, NOVA2,
SIAE, DNAJC19, COL4A1, TNFRSF11B, SAFB, STX1A, OXGR1, SERHL, KCNQ3, COX6B2, UBFD1, PRMT6, MDM4, MATN3, KLHL18, JAZF1, CCDC124, DPEP1, NT5DC2, CLN3, TMCC1, DMD, SFTPD, PRPS1, GJB7,
METTL15, SRSF12, TM2D3, DEAF1, LINC02716, PAX8-AS1, ZNF835, HOXA11, EMB, REPS2, RGS7, AHI1, NFE2L1, FHIP2A, KANK3, SCN9A, TRIM68, FAM225B, VTCN1, C17orf100, NATD1, PSMB6, TUT7, CDC37, PPP1R42,
ROGDI, DNLZ, GPR137, LOC100132005, BACE1, MCTP2, SLC35E3, ZIC3, RPS2P32, LAD1, MAP3K6, PKIB, TSPEAR-AS2, AK8, CFAP126, TAS2R43, ST8SIA3, COXFA4L2, TOR2A, PLEKHJ1, TBCA, SHF, ABCA5, PIR, HLA-DQB2,
TIMMDC1, SHOX2, PRDM7, GABRB2, PLEKHH1, PROCA1, JPT1, CRIP3, STAB2, KDM4D, GALNT3, PLAAT3, KLRF1, LOC151174, POC5, PDZK1IP1, ID4, ARAP2, LOC100129434, MRPL24, NUDT15, GBA1LP, CMTR1, NR2C2, SPIN2B,
RAB2B, SUGT1P4-STRA6LP-CCDC180, MPV17L, LOC728673, CITED1, TUFT1, HERPUD1, LOC728175, RNF152, MGST1, CSMD2, KLF11, ALPL, PPY, PSTPIP1, SBF1P1, AFG1L, HRAS, CDH5, YAF2, RAP1GDS1, DNAI3, CLASP1, CDC42EP2, ATP5MK,
SMIM10L2B, SEMA6D, LOC100129781, OTULINL, LOC729313, XTBD1, HTR1E, HBG1, UBE2E3, KCTD11, TOLLIP, SLC30A10, YWHAQ, SYT4, NDUFA13, TSPYL6, CCDC30, C2CD2, LOC729973, MAGED1, RNF7, RBBP4, LOC100147773, PLEKHB1, GNLY,
IFFO2, NAGPA, DNPH1, KLF6, CFC1, PDK1, TRAPPC2L, CNTNAP4, ADAM30, LINC01106, HEATR3, CCNA1, TC2N, RBMS3, PLEKHB2, ATG9B, CIB2, FNDC10, FAM86B1, RMND1, IL19, FAM86C1P, EFCAB3, PKM, SDHAF2,
PRSS27, CHTF8, TPGS2, FIGNL2, SLC16A6, CADM1, GFI1B, CROCC, MICOS13, SLC30A5, TSTD1, CLCN2, LINC00623, RNGTT, RETREG2, ZCCHC12, LOC402644, THSD4, IFRD1, TBX22, LRRC73, CCR7, CACNB2, SEMG1, FAM13B,
LINC01588, OR8D4, ZFX, NPB, DRC9, CPNE2, PEX11G, ASCL4, HSD3B7, MFF, GLO1, FAM216B, TAF5L, MIR7-3HG, FTHL17, SPA17, ADAM32, HSD11B1L, EARS2, ARHGAP31, PKIA, ZNF106, LGMN, IFI27L1, IL13RA2,
UPP1, CRYBG2, USP6, HRK, USP24, RNF19A, ZNF76, PRMT8, B3GLCT, ATP6V1F, KCNK13, PPM1J, TBCD, VMA22, ATP5IF1, LIPA, SLC9D1, RAB35, WDSUB1, ADGRA1, RASA2, PRR4, CYTOR, AQP11, ZNF132,
REPS1, LANCL1, LOC100128979, GASK1B, CAPN1, FAM219B, BTBD8, LOC339803, LOC344967, LOC653513, C5orf52, RNF103, ANKRD20A3P, MRPS7, SLIT2, TSPAN16, SORCS3, ABCG2, MAPKAP1, PMS2P5, SPMIP8, TBC1D19, CREB3, GGH, LOC100130938,
SLC18A1, SLC7A9, SLC25A41, THUMPD3, RABEP1, SLC35A2, ZMYM6, SPATA19, FAM133A, PTPRR, PEF1, FAM86DP, ETV2, SNRNP25, WDR53, LDLRAD3, MRPL48, TOX2, NT5C3B, KLHL40, GNE, MMGT1, PIN1, CFAP144P1, IRF5,
MYL12A, SLC50A1, PSMB1, ACTR2, FNTA, RRAGD, MYEF2, ABCA6, SPATA33, GRAP, LOXL3, LOC400684, PAGE2, ZSCAN12, PHF23, FAT3, CLUL1, LINC00324, MRPS23, SLC71A3P, ZDHHC1, GSK3B, DYNLT3, APOA5, PIEZO1,
CD44, ITGA3, GSTM1, SUDS3, GEMIN5, LEPR, HIF1AN, IDI1, SPINK8, TUBAP2, MAPK10, CALB2, NOD2, GSG1, ZDHHC3, FIBP, PGAP1, PPM1N, ACER2, BTBD2, UBXN10, DNAH9, ATG4D, SLC35D4, LRRN3,
PRKCSH, SNX19, KCMF1, RHOQP3, ATP5MG, IBTK, HIPK4, ZIC2, NSMCE1, CHCHD1, ANKRD30BP2, TMEM51, ANKS3, LOC727916, DNAI4, SYT15, SPAG17, SPIDR, HBD, RARB, RIN3, MFAP3, WNT4, SCN4A, C20orf204,
PDE6D, CCDC167, CMC4, ARHGEF16, GTSF1, ZBTB43, EGLN2, TKTL2, LYPLA2, HMGCL, CLCN3, TUBA1A, LRRC8D, ENTPD3, HMOX2, ABTB3, CLC, UQCRHL, TACO1, STMND1, KCNA4, MKRN3, RAG1, SLC35A1, MAOA,
NANOS1, PGAM5, SPDYE3, TRMU, STK32A, PABPC1L2A, GPRASP3, FSIP1, MAP1B, JPH3, CCDC51, YWHAZ, LMTK2, CDK14, SLC25A17, OTUD5, LRRC9, CMAHP, SLC6A12, SMIM19, TNFRSF18, CARD6, SLC39A13, TMEM132D, LDAH,
CARNS1, CTHRC1, LETM2, PCOLCE, KIAA0232, SYT13, SIL1, NKIRAS2, YWHAH, UNC13A, C8orf44, MAP2K4, SLC35H1, MME, SEC61B, PPP2R3C, NOL9, ENTPD2, CLASP2, CELF1, ARRDC2, PIK3R3, THNSL2, CSNK2A1, MATN1-AS1,
FKRP, NAA20, TRMT112, PSMB5, SELENOM, TMEM52, ALG11, EHD4, EDNRB, ARMC2, S100B, GABPB1-IT1, BTBD7, MRPS18A, ZNF541, PRSS30P, CHRNE, SMYD3, PF4, NDUFB10, ASB2, CERS6, LPIN2, C2orf76, CARD19,
TUBB2A, MORF4L1, IMPDH1, COMMD7, RTL5, ATP5MF, TAFA3, ZNF396, SLC39A12, NME1, FZD10, NR0B2, TP53BP1, FAAP100, HMGCS1, MINDY3, NDUFB8, UBE2N, MTERF2, SLA2, ZCCHC14, ZNF667, ABHD14A, PAGE5, GIT2,
NIP7, SDC1, TSPAN7, CHID1, LOC100128775, KIFC2, MYOZ1, IFT27, KIAA0930, ORAI2, FITM2, EML5, BBS4, RHBG, LOC100294033, CREBL2, AP5S1, SLC51B, PSEN2, CCNT2, ABCA7, MGAT4B, MRRF, ZDHHC22, ZIC5,
PEX16, TRPC7, FDPS, YIPF1, ATP9B, TNFSF12, XPNPEP1, CHRD, NTAQ1, ACTL10, CDH2, XKR6, CGRRF1
